pericentriolar material (GO:0000242)
Caenorhabditis elegans, WormEnrichr library GO Cellular Component AutoRIF Predicted zscore

Set type: genes predicted for the term from their co-expression with genes already linked to it

Genes (200):
mes-4, F40F8.11, rga-3, F46B6.5, C08F8.3, cpg-1, ntl-2.2, mcm-10, scc-1, xnd-1, ari-1.4, egg-3, F19B10.5, srgp-1, F56C9.6, natc-1, meg-1, pqn-59, act-2, har-2, wapl-1, mcm-4, R119.1, samp-1, spd-2,
C27C12.3, snpc-4, cpg-4, F26G1.1, cbd-1, zif-1, wdr-5.3, meg-3, mip-2, cdt-2, cdc-25.1, puf-7, rme-2, klp-19, rad-54.L, chs-1, sumv-1, F30F8.1, trcs-2, npp-9, ulp-2, C50F2.2, sep-1, ced-3, sqv-5,
usip-1, T24D1.2, H04D03.2, Y14H12B.2, orc-4, duo-3, Y43E12A.3, skpt-1, C50B6.3, mre-11, gld-3, F23D12.2, oops-1, memi-2, D1044.6, meg-4, mcm-3, mex-6, mbtr-1, klc-1, ani-1, lex-1, zwl-1, rif-1.1, dscc-1,
F54D5.9, fbxl-2, hcp-4, Y18D10A.11, nasp-2, pold-1, fsn-1, rfc-3, nop-1, H31G24.3, gpd-1, C49F5.6, smc-4, ccep-97, inx-14, R09A8.2, rcor-1, gla-3, nos-1, snpc-1.2, pgap-1, ints-7, Y24F12A.1, exo-1, gon-4,
plk-1, npp-10, sgo-1, puf-3, F31F6.1, mip-1, ubq-1, drsh-1, hil-5, hrde-1, npp-14, ints-2, R06C7.2, ctf-4, T07C4.3, efl-1, mex-5, T12C9.7, W06B4.1, pig-1, czw-1, brf-1, gon-14, rad-51, sun-1,
msh-6, smc-6, rnp-8, nefr-1, hcp-1, pole-1, wee-1.3, T05F1.2, set-21, K12D12.5, ima-2, npp-8, daf-18, hcp-2, F31F6.2, spn-4, athp-1, ztf-18, F52B5.2, xpf-1, F33H2.2, lotr-1, F41G3.6, hsr-9, picc-1,
lin-54, cdk-1, cpb-3, dna-2, memi-1, ifet-1, glh-2, msh-2, W05F2.6, F31F6.3, glh-3, dnsn-1, ect-2, hpo-40, dsh-2, W03C9.2, isw-1, puf-6, mcm-2, icp-1, T13F2.6, wago-1, glp-1, cyk-4, rmh-1,
dut-1, nemp-1, mes-1, meg-2, mig-5, orc-1, puf-5, C50E3.5, C27D9.1, dsb-2, rnr-1, mcm-7, hira-1, K09E3.7, puf-11, tim-1, ani-2, ergo-1, rsa-2, pash-1, zyg-12, mex-1, pup-2, deps-1, him-17
